Disease: tuberous sclerosis
Species: Mus musculus
Database: Alliance of Genome Resources disease annotations
Description: A hamartoma syndrome that is characterized by the growth of numerous noncancerous tumors in many parts of the body.
Identifier: DOID:13515
Synonyms: adenoma sebaceum; Bourneville's Disease; Bourneville's Syndrome; Bourneville disease; Bourneville phacomatosis; Bourneville phakomatosis
Parent terms: is a autosomal dominant disease; is a hamartoma syndrome; is a Multiple Primary Neoplasms; is a Nervous System Heredodegenerative Disorders; is a Neurocutaneous Syndromes; is a Malformations of Cortical Development, Group I; is a Hereditary Neoplastic Syndromes
Child terms with annotated genes: tuberous sclerosis 1 (1); tuberous sclerosis 2 (2)
Evidence codes: IEA electronic annotation; TAS traceable author statement

Associated genes (9):
- Bmp4 (bone morphogenetic protein 4): marker via orthology, IEA based on BMP4 (Hsa)
- Eif4ebp1 (eukaryotic translation initiation factor 4E binding protein 1): implicated via orthology, IEA based on Eif4ebp1 (Rno)
- Flna (filamin, alpha): marker via orthology, IEA based on FLNA (Hsa)
- Mmp9 (matrix metallopeptidase 9): marker via orthology, IEA based on MMP9 (Hsa)
- Mtor (mechanistic target of rapamycin kinase): implicated, TAS (Tg(CAG-Mtor*)1Atai) PMID:24857653 | implicated via orthology, IEA based on Mtor (Rno)
- Rheb (Ras homolog enriched in brain): implicated via orthology, IEA based on Rheb (Dme)
- Rhebl1 (Ras homolog enriched in brain like 1): implicated via orthology, IEA based on Rheb (Dme)
- Tsc1 (TSC complex subunit 1): implicated, TAS (Tsc1<tm1Chdl>) PMID:15888477; TAS (Tsc1<tm1Djk>) PMID:15601645; TAS (Tsc1<tm1Hin>) PMID:11438694; 5 more | implicated via orthology, IEA based on TSC1 (Hsa)
- Tsc2 (TSC complex subunit 2): implicated, TAS (Tsc2<tm1Tno>) PMID:10096549; TAS (Tsc2<tm1Tno>) PMID:23250422; TAS (Tsc2<tm2.2Djk>) PMID:19357198; 7 more | marker via orthology, IEA based on TSC2 (Hsa) | implicated via orthology, IEA based on TSC2 (Hsa), gig (Dme), tsc2 (Dre)

Further genes annotated to more specific terms (1):
Ifng
